# toxin transmembrane transporter activity

Organism: Homo sapiens
Source: Gene Ontology annotations
Aspect: molecular function
Evidence codes: IBA biological aspect of ancestor; IDA direct assay; IEA electronic annotation; IMP mutant phenotype; ISS sequence or structural similarity

Enables the transfer of a toxin from one side of a membrane to the other. A toxin is a poisonous compound (typically a protein) that is produced by cells or organisms and that can cause disease when introduced into the body or tissues of an organism.

Genes annotated directly (6):
- ABCC2 (ATP binding cassette subfamily C member 2): enables, IEA
- ABCG1 (ATP binding cassette subfamily G member 1): enables, IDA PMID:17408620
- LRP6 (LDL receptor related protein 6): enables, IMP PMID:16564009
- SLC17A3 (solute carrier family 17 member 3): enables, IDA PMID:20810651; IBA
- SLC22A2 (solute carrier family 22 member 2): enables, IDA (has target start location cytoplasmic side of plasma membrane; has target end location external side of plasma membrane; has input N-methyl-4-phenylpyridinium; part of xenobiotic transport; has target start location external side of plasma membrane) PMID:9687576; ISS (occurs in epithelial cell of proximal tubule; has input ochratoxin A) PMID:30120945
- SLC7A8 (solute carrier family 7 member 8): enables, IDA PMID:12117417

Shown not to apply (2):
- LRP5 (LDL receptor related protein 5): enables, IMP PMID:18350154
- LRP6 : enables, IMP PMID:18350154

Identifier: GO:0019534
Parent terms: is a transmembrane transporter activity
